Relations of Homo sapiens SSR1 in curated interaction databases, through Pathway Commons (part 1 of 2)

SSR1 interacts with AAAS (BioGRID) [PMID 34079125]; AAGAB (IntAct) [PMID 28877994]; AAK1 (IntAct) [PMID 28877994]; AAR2 (BioGRID) [PMID 28515276]; AASDHPPT (IntAct) [PMID 28877994]; ABCC2 (BioGRID) [PMID 22939629]; ABLIM1 (IntAct) [PMID 28877994]; ACAA1 (IntAct) [PMID 28877994]; ACAD9 (BioGRID) [PMID 22939629]; ACAT1 (IntAct) [PMID 28877994]; ACBD3 (BioGRID) [PMID 34079125]; ACBD5 (BioGRID) [PMID 34079125]; ACE2 (BioGRID) [PMID 34709727]; ACLY (IntAct) [PMID 28877994]; ACSL3 (BioGRID) [PMID 34079125]; ACTC1 (IntAct) [PMID 28877994]; ACTG1 (IntAct) [PMID 28877994]; ACTL8 (IntAct) [PMID 28877994]; ACTN1 (IntAct) [PMID 28877994]; ACTN4 (IntAct) [PMID 28877994]; ACTR1A (IntAct) [PMID 28877994]; ACTR2 (IntAct) [PMID 28877994]; ACTR3 (IntAct) [PMID 28877994]; ADA (IntAct) [PMID 28877994]; ADCY9 (BioGRID) [PMID 34079125].
SSR1 interacts with ADD1 (IntAct) [PMID 28877994]; ADD3 (IntAct) [PMID 28877994]; ADRM1 (IntAct) [PMID 28877994]; AGO1 (IntAct) [PMID 17932509]; AGO2 (IntAct) [PMID 28877994]; AGPAT1 (BioGRID) [PMID 34079125]; AHCY (IntAct) [PMID 28877994]; AHNAK (IntAct) [PMID 28877994]; AHSA1 (IntAct) [PMID 28877994]; AIMP1 (IntAct) [PMID 28877994]; AIMP2 (IntAct) [PMID 28877994]; ALDH3A2 (BioGRID) [PMID 34079125]; ALDOA (IntAct) [PMID 28877994]; ALPG (IntAct) [PMID 28877994]; ALPI (IntAct) [PMID 28877994]; ANKLE2 (BioGRID) [PMID 34079125]; ANKRD55 (BioGRID) [PMID 31620119]; ANO10 (BioGRID) [PMID 34079125]; ANO6 (BioGRID) [PMID 34079125]; ANO8 (BioGRID) [PMID 34079125]; ANXA2 (IntAct) [PMID 28877994]; ANXA7 (IntAct) [PMID 28877994]; AP1B1 (IntAct) [PMID 28877994]; AP1G1 (IntAct) [PMID 28877994]; AP1M1 (IntAct) [PMID 28877994].
SSR1 interacts with AP1M2 (IntAct) [PMID 28877994]; AP2A1 (IntAct) [PMID 28877994]; AP2A2 (IntAct) [PMID 28877994]; AP2B1 (IntAct) [PMID 28877994]; AP2M1 (IntAct) [PMID 28877994]; APOBEC3F (IntAct) [PMID 28877994]; APOE (IntAct) [PMID 28877994]; APP (IntAct) [PMID 30664241]; ARAF (BioGRID) [PMID 29777862]; ARF1 (BioGRID) [PMID 34079125]; ARFGAP1 (IntAct) [PMID 28877994]; ARFGAP2 (BioGRID) [PMID 34079125]; ARHGAP1 (BioGRID) [PMID 34079125]; ARL6IP5 (BioGRID) [PMID 34079125]; ARPC1A (IntAct) [PMID 28877994]; ARPC1B (IntAct) [PMID 28877994]; ARPC2 (IntAct) [PMID 28877994]; ASH2L (IntAct) [PMID 28877994]; ATAD3A (BioGRID) [PMID 26344197]; ATAD3B (BioGRID) [PMID 26344197]; ATF6 (BioGRID) [PMID 34079125]; ATL1 (BioGRID) [PMID 34079125]; ATP13A1 (BioGRID) [PMID 34079125]; ATP1A1 (IntAct) [PMID 28877994]; ATP1B3 (IntAct) [PMID 28877994].
SSR1 interacts with ATP2A1 (BioGRID) [PMID 34079125]; ATP2A2 (BioGRID) [PMID 34079125]; ATP2B1 (BioGRID) [PMID 34079125]; ATP5F1C (BioGRID) [PMID 26344197]; ATP5MG (BioGRID) [PMID 26344197]; ATP6AP1 (IntAct) [PMID 28877994]; ATP6AP2 (BioGRID) [PMID 34079125]; ATP6V0A1 (IntAct) [PMID 28877994]; ATP6V0D1 (IntAct/BioGRID) [PMID 26344197, 28877994]; ATP6V1A (IntAct) [PMID 28877994]; ATP6V1C1 (IntAct/BioGRID) [PMID 22939629, 28877994]; ATXN2L (IntAct) [PMID 28877994]; AUP1 (BioGRID) [PMID 34079125]; AURKA (IntAct) [PMID 28877994]; B2M (IntAct) [PMID 28169297]; B3GAT1 (BioGRID) [PMID 34079125]; BAG5 (IntAct) [PMID 28877994]; BASP1 (IntAct) [PMID 28877994]; BCAP29 (BioGRID) [PMID 34079125]; BCAP31 (BioGRID) [PMID 34079125, 35271311]; BCKDK (IntAct/BioGRID) [PMID 32707033]; BET1 (BioGRID) [PMID 34079125]; BIN1 (IntAct) [PMID 28877994]; BIRC3 (BioGRID) [PMID 30948266]; BMP2K (IntAct) [PMID 28877994].
SSR1 interacts with BOD1L1 (IntAct) [PMID 28877994]; BRD7 (BioGRID) [PMID 30940648]; BRF2 (IntAct) [PMID 17353931]; BRI3BP (BioGRID) [PMID 34079125]; BST2 (IntAct) [PMID 28877994]; BUB3 (IntAct) [PMID 28877994]; BZW1 (IntAct) [PMID 28877994]; C10orf88 (IntAct) [PMID 28877994]; C1QBP (IntAct) [PMID 28877994]; C1orf198 (IntAct) [PMID 28877994]; C1orf35 (IntAct) [PMID 28877994]; CA9 (BioGRID) [PMID 28692057]; CADM1 (IntAct) [PMID 28877994]; CALCOCO1 (IntAct) [PMID 28877994]; CALCOCO2 (IntAct) [PMID 28877994]; CALD1 (IntAct) [PMID 28877994]; CALR (IntAct) [PMID 28877994]; CAMK2D (IntAct/BioGRID) [PMID 32707033]; CAMLG (BioGRID) [PMID 34079125]; CAND1 (IntAct/BioGRID) [PMID 21145461]; CANX (IntAct/BioGRID) [PMID 17380188, 22314232, 29568061, 34079125, 35271311]; CAPRIN1 (IntAct/BioGRID) [PMID 28877994, 35271311]; CAPZA1 (IntAct) [PMID 28877994]; CAPZA2 (IntAct) [PMID 28877994]; CASK (IntAct) [PMID 28877994].
SSR1 interacts with CCAR2 (IntAct) [PMID 28877994]; CCDC47 (BioGRID) [PMID 34079125, 35271311]; CCNF (BioGRID) [PMID 36114006]; CCNY (IntAct) [PMID 28877994]; CCPG1 (BioGRID) [PMID 34079125]; CCT2 (BioGRID) [PMID 22939629]; CCT3 (IntAct) [PMID 28877994]; CCT4 (BioGRID) [PMID 22939629]; CCT5 (IntAct/BioGRID) [PMID 22939629, 28877994]; CCT6A (IntAct) [PMID 28877994]; CCT8 (IntAct) [PMID 28877994]; CD274 (BioGRID) [PMID 32941674]; CD2AP (IntAct) [PMID 28877994]; CD55 (IntAct) [PMID 28877994]; CDC42 (BioGRID) [PMID 31871319]; CDCA3 (IntAct) [PMID 28877994]; CDH1 (IntAct) [PMID 28877994]; CDK4 (IntAct/BioGRID) [PMID 24981860]; CDK5RAP3 (BioGRID) [PMID 34079125]; CDKAL1 (BioGRID) [PMID 34079125]; CEBPA (IntAct) [PMID 28877994]; CERS1 (BioGRID) [PMID 34079125]; CERS2 (BioGRID) [PMID 34079125]; CFL1 (IntAct) [PMID 28877994]; CFTR (IntAct/BioGRID) [PMID 26618866, 36012204].
SSR1 interacts with CGN (IntAct) [PMID 28877994]; CHCHD4 (BioGRID) [PMID 24981860]; CHMP4B (IntAct) [PMID 28877994]; CHMP7 (BioGRID) [PMID 34079125]; CHORDC1 (IntAct) [PMID 28877994]; CIAO1 (IntAct) [PMID 28877994]; CIAPIN1 (IntAct) [PMID 28877994]; CISD2 (BioGRID) [PMID 34079125]; CKAP4 (IntAct/BioGRID) [PMID 28877994, 34079125]; CKB (IntAct) [PMID 28877994]; CLCC1 (BioGRID) [PMID 34079125]; CLCN7 (BioGRID) [PMID 34079125]; CLDND1 (IntAct) [PMID 28877994]; CLGN (BioGRID) [PMID 34079125]; CLINT1 (IntAct) [PMID 28877994]; CLMN (BioGRID) [PMID 34079125]; CLNS1A (IntAct) [PMID 28877994]; CLPTM1 (BioGRID) [PMID 34079125]; CLTA (IntAct) [PMID 28877994]; CLTB (IntAct) [PMID 28877994]; CLTC (IntAct) [PMID 28877994]; CLU (IntAct) [PMID 28877994]; CLUAP1 (BioGRID) [PMID 29615496]; CMAS (IntAct) [PMID 28877994]; CNN2 (IntAct) [PMID 28877994].
SSR1 interacts with CNN3 (IntAct) [PMID 28877994]; CNNM3 (BioGRID) [PMID 34079125]; CNP (IntAct) [PMID 28877994]; CNTN4 (IntAct) [PMID 28877994]; COBL (IntAct) [PMID 28877994]; COBLL1 (IntAct) [PMID 28877994]; COPB2 (BioGRID) [PMID 34079125]; COPG1 (IntAct) [PMID 28877994]; COPG2 (BioGRID) [PMID 34079125]; COPS3 (IntAct) [PMID 28877994]; COPS4 (IntAct) [PMID 28877994]; COQ8B (IntAct/BioGRID) [PMID 32707033]; CORO1B (IntAct) [PMID 28877994]; CORO1C (IntAct) [PMID 28877994]; CPNE1 (IntAct) [PMID 28877994]; CPNE8 (BioGRID) [PMID 34079125]; CPSF3 (IntAct) [PMID 28877994]; CRACD (IntAct) [PMID 28877994]; CRKL (IntAct) [PMID 28877994]; CSNK1A1 (IntAct) [PMID 28877994]; CSNK1D (IntAct) [PMID 28877994]; CSNK1G3 (IntAct) [PMID 28877994]; CSNK2A1 (IntAct) [PMID 28877994]; CTCF (BioGRID) [PMID 35271311]; CTNNA1 (IntAct) [PMID 28877994].
SSR1 interacts with CTNNB1 (IntAct) [PMID 28877994]; CTNND1 (IntAct) [PMID 28877994]; CTTN (IntAct) [PMID 28877994]; CUL3 (IntAct/BioGRID) [PMID 21145461, 35563538]; CXADR (IntAct) [PMID 28877994]; CXXC1 (IntAct) [PMID 28877994]; CYB5A (BioGRID) [PMID 34079125]; CYB5B (BioGRID) [PMID 34079125]; CYC1 (BioGRID) [PMID 26344197]; DAB2 (IntAct) [PMID 28877994]; DBN1 (IntAct) [PMID 28877994]; DCAF7 (IntAct) [PMID 28877994]; DCP1A (IntAct) [PMID 28877994]; DCP1B (IntAct) [PMID 28877994]; DCUN1D3 (IntAct) [PMID 28877994]; DDOST (BioGRID) [PMID 26344197, 35271311]; DDRGK1 (BioGRID) [PMID 32807901, 34079125]; DDX1 (IntAct) [PMID 28877994]; DDX17 (IntAct) [PMID 28877994]; DDX20 (IntAct) [PMID 28877994]; DDX21 (IntAct) [PMID 28877994]; DDX24 (BioGRID) [PMID 35864588]; DDX3X (IntAct) [PMID 28877994]; DDX41 (IntAct) [PMID 28877994]; DDX42 (IntAct) [PMID 28877994].
SSR1 interacts with DDX5 (IntAct) [PMID 28877994]; DDX54 (BioGRID) [PMID 34079125]; DDX6 (IntAct/BioGRID) [PMID 28877994, 35271311]; DENND1A (IntAct) [PMID 28877994]; DERL1 (BioGRID) [PMID 34079125]; DHCR7 (IntAct/BioGRID) [PMID 28877994, 34079125]; DHPS (IntAct) [PMID 28877994]; DHRS7 (BioGRID) [PMID 34079125]; DHX15 (IntAct) [PMID 28877994]; DICER1 (IntAct) [PMID 28877994]; DKC1 (IntAct/BioGRID/HPRD) [PMID 16169070]; DLG1 (IntAct) [PMID 28877994]; DLST (IntAct) [PMID 28877994]; DNAJA1 (IntAct) [PMID 28877994]; DNAJA2 (IntAct) [PMID 28877994]; DNAJA3 (IntAct) [PMID 28877994]; DNAJB1 (IntAct) [PMID 28877994]; DNAJB11 (IntAct) [PMID 28877994]; DNAJB12 (IntAct) [PMID 28877994]; DNAJB2 (IntAct) [PMID 28877994]; DNAJC1 (BioGRID) [PMID 34079125]; DNAJC16 (BioGRID) [PMID 34079125]; DNAJC25 (BioGRID) [PMID 33957083]; DNMBP (IntAct) [PMID 28877994]; DOLPP1 (BioGRID) [PMID 34079125].
SSR1 interacts with DPP4 (IntAct/BioGRID) [PMID 28877994, 34709727]; DRG1 (IntAct/BioGRID) [PMID 28877994, 35271311]; DSG2 (IntAct) [PMID 28877994]; DSP (IntAct) [PMID 28877994]; DUSP23 (BioGRID) [PMID 27432908]; EBAG9 (BioGRID) [PMID 34079125]; EDC3 (IntAct) [PMID 28877994]; EDC4 (IntAct) [PMID 28877994]; EDEM1 (IntAct/BioGRID) [PMID 17380188]; EDEM3 (BioGRID) [PMID 28366632]; EEF1A1 (IntAct/BioGRID/HPRD) [PMID 16169070, 28877994]; EEF1D (IntAct) [PMID 28877994]; EEF1G (IntAct) [PMID 28877994]; EEF2 (IntAct) [PMID 28877994]; EFTUD2 (BioGRID) [PMID 28515276]; EGFR (IntAct) [PMID 24189400]; EGLN3 (BioGRID) [PMID 26972000]; EHD1 (IntAct) [PMID 28877994]; EI24 (BioGRID) [PMID 34079125]; EIF2AK3 (BioGRID) [PMID 34079125]; EIF2S1 (IntAct) [PMID 28877994]; EIF3A (IntAct) [PMID 28877994]; EIF3B (IntAct/BioGRID) [PMID 28877994, 35271311]; EIF3D (IntAct) [PMID 28877994]; EIF3G (IntAct) [PMID 28877994].
SSR1 interacts with EIF3H (IntAct) [PMID 28877994]; EIF3I (IntAct) [PMID 28877994]; EIF3J (IntAct) [PMID 28877994]; EIF3M (IntAct) [PMID 28877994]; EIF4A1 (IntAct) [PMID 28877994]; EIF4A3 (IntAct) [PMID 28877994]; EIF4B (IntAct) [PMID 28877994]; EIF4ENIF1 (IntAct) [PMID 28877994]; ELAVL1 (IntAct/BioGRID) [PMID 19322201, 28877994]; ELK1 (IntAct/BioGRID) [PMID 31980649]; ELOVL2 (BioGRID) [PMID 34079125]; ELOVL5 (BioGRID) [PMID 34079125]; EMC8 (BioGRID) [PMID 34079125]; EMD (IntAct/BioGRID) [PMID 28877994, 34079125]; EML4 (IntAct) [PMID 28877994]; EMP2 (IntAct) [PMID 28877994]; EPB41L1 (IntAct) [PMID 28877994]; EPB41L2 (IntAct) [PMID 28877994]; EPB41L5 (IntAct) [PMID 28877994]; EPCAM (IntAct) [PMID 28877994]; EPN1 (IntAct) [PMID 28877994]; EPN3 (IntAct) [PMID 28877994]; EPRS1 (IntAct) [PMID 28877994]; EPS15 (IntAct) [PMID 28877994]; EPS15L1 (IntAct) [PMID 28877994].
SSR1 interacts with EPS8L2 (IntAct) [PMID 28877994]; EPSTI1 (IntAct) [PMID 28877994]; ERAL1 (IntAct) [PMID 28877994]; ERBB2 (IntAct) [PMID 24189400]; ERBB3 (IntAct/BioGRID) [PMID 24189400]; ERGIC3 (IntAct/BioGRID) [PMID 28514442]; ERLIN1 (IntAct) [PMID 28877994]; ERLIN2 (IntAct) [PMID 28877994]; ERP44 (IntAct) [PMID 28877994]; ESR1 (IntAct/BioGRID) [PMID 31527615]; ESR2 (IntAct/BioGRID) [PMID 21182203, 29509190]; ESRRB (BioGRID) [PMID 24189400]; ESYT1 (BioGRID) [PMID 34079125]; ESYT2 (BioGRID) [PMID 34079125]; EXOSC7 (IntAct) [PMID 28877994]; EXOSC8 (IntAct) [PMID 28877994]; EZH2 (IntAct/BioGRID) [PMID 26496610]; EZR (IntAct) [PMID 28877994]; FAF2 (BioGRID) [PMID 34079125]; FAM169A (BioGRID) [PMID 34079125]; FAM221A (IntAct) [PMID 28877994]; FANCD2 (BioGRID) [PMID 31180492]; FARP1 (IntAct) [PMID 28877994]; FASN (IntAct) [PMID 28877994]; FBXO22 (IntAct) [PMID 28877994].
SSR1 interacts with FBXO6 (BioGRID) [PMID 22268729]; FCHO2 (IntAct) [PMID 28877994]; FDFT1 (IntAct/BioGRID) [PMID 28877994, 34079125]; FH (IntAct) [PMID 28877994]; FKBP8 (BioGRID) [PMID 22939629, 34079125]; FLII (IntAct) [PMID 28877994]; FLNA (IntAct) [PMID 28877994]; FLOT1 (IntAct) [PMID 28877994]; FLOT2 (IntAct/BioGRID) [PMID 22939629, 28877994]; FMNL2 (IntAct) [PMID 28877994]; FMR1 (IntAct) [PMID 28877994]; FN3K (IntAct) [PMID 28877994]; FNDC3A (BioGRID) [PMID 34079125]; FOLR1 (IntAct) [PMID 28877994]; FUS (IntAct) [PMID 28877994]; FXR1 (IntAct) [PMID 28877994]; G3BP1 (IntAct) [PMID 28877994]; G3BP2 (IntAct) [PMID 28877994]; GABRA1 (BioGRID) [PMID 36030824]; GAK (IntAct) [PMID 28877994]; GANAB (IntAct) [PMID 28877994]; GAPDH (IntAct) [PMID 28877994]; GDI2 (IntAct) [PMID 28877994]; GEMIN2 (IntAct) [PMID 28877994]; GEMIN4 (IntAct) [PMID 28877994].
SSR1 interacts with GEMIN5 (IntAct) [PMID 28877994]; GEMIN8 (IntAct) [PMID 28877994]; GGH (IntAct) [PMID 28877994]; GIPC1 (IntAct) [PMID 28877994]; GJA1 (IntAct) [PMID 28877994]; GJD3 (BioGRID) [PMID 34079125]; GLDC (IntAct) [PMID 28877994]; GLG1 (IntAct) [PMID 28877994]; GLRX3 (IntAct) [PMID 28877994]; GNA11 (IntAct) [PMID 28877994]; GNA13 (IntAct) [PMID 28877994]; GNAI2 (IntAct) [PMID 28877994]; GNAI3 (IntAct) [PMID 28877994]; GNAQ (IntAct) [PMID 28877994]; GNAS (IntAct) [PMID 28877994]; GNB1 (IntAct) [PMID 28877994]; GNB2 (IntAct) [PMID 28877994]; GNPDA1 (IntAct) [PMID 28877994]; GOLGA3 (BioGRID) [PMID 34079125]; GORASP2 (BioGRID) [PMID 34079125]; GPAT3 (BioGRID) [PMID 34079125]; GPAT4 (BioGRID) [PMID 34079125]; GPC1 (IntAct) [PMID 28877994]; GPC3 (IntAct) [PMID 28877994]; GPRC5A (IntAct) [PMID 28877994].
SSR1 interacts with GPRC5C (IntAct) [PMID 28877994]; GRAMD1A (BioGRID) [PMID 34079125]; GRAMD1B (BioGRID) [PMID 34079125]; GSK3B (BioGRID) [PMID 30711629]; GSN (IntAct) [PMID 28877994]; GSPT1 (BioGRID) [PMID 35271311]; GTF2I (IntAct) [PMID 28877994]; GULP1 (IntAct) [PMID 28877994]; H1-2 (IntAct) [PMID 28877994]; H1-5 (IntAct) [PMID 28877994]; H2BC5 (BioGRID) [PMID 34079125]; H3C1 (BioGRID) [PMID 34079125]; H3C10 (BioGRID) [PMID 34079125]; H3C11 (BioGRID) [PMID 34079125]; H3C12 (BioGRID) [PMID 34079125]; H3C2 (BioGRID) [PMID 34079125]; H3C3 (BioGRID) [PMID 34079125]; H3C4 (BioGRID) [PMID 34079125]; H3C6 (BioGRID) [PMID 34079125]; H3C7 (BioGRID) [PMID 34079125]; H3C8 (BioGRID) [PMID 34079125]; H4C1 (BioGRID) [PMID 34079125]; H4C11 (BioGRID) [PMID 34079125]; H4C12 (BioGRID) [PMID 34079125]; H4C13 (BioGRID) [PMID 34079125].
SSR1 interacts with H4C14 (BioGRID) [PMID 34079125]; H4C15 (BioGRID) [PMID 34079125]; H4C16 (BioGRID) [PMID 34079125]; H4C2 (BioGRID) [PMID 34079125]; H4C3 (BioGRID) [PMID 34079125]; H4C4 (BioGRID) [PMID 34079125]; H4C5 (BioGRID) [PMID 34079125]; H4C6 (BioGRID) [PMID 34079125]; H4C8 (BioGRID) [PMID 34079125]; H4C9 (BioGRID) [PMID 34079125]; HACD3 (BioGRID) [PMID 34079125]; HADHA (IntAct) [PMID 28877994]; HADHB (IntAct) [PMID 28877994]; HCFC1 (IntAct) [PMID 28877994]; HDAC1 (IntAct/BioGRID) [PMID 31980649]; HDGF (IntAct/BioGRID) [PMID 21907836]; HDLBP (IntAct) [PMID 28877994]; HELZ (IntAct) [PMID 28877994]; HIP1 (IntAct) [PMID 28877994]; HK1 (BioGRID) [PMID 31536960]; HLA-A (IntAct) [PMID 28877994]; HLA-B (IntAct) [PMID 17353931]; HLA-C (BioGRID) [PMID 34079125]; HM13 (BioGRID) [PMID 22939629, 34079125]; HMGB2 (BioGRID) [PMID 35271311].
SSR1 interacts with HMOX2 (BioGRID) [PMID 34079125]; HNRNPA0 (IntAct) [PMID 28877994]; HNRNPA1 (IntAct) [PMID 28877994]; HNRNPA2B1 (IntAct) [PMID 28877994]; HNRNPA3 (IntAct) [PMID 28877994]; HNRNPAB (IntAct) [PMID 28877994]; HNRNPC (IntAct) [PMID 28877994]; HNRNPD (IntAct) [PMID 28877994]; HNRNPDL (IntAct) [PMID 28877994]; HNRNPF (IntAct) [PMID 28877994]; HNRNPH3 (IntAct) [PMID 28877994]; HNRNPK (IntAct) [PMID 28877994]; HNRNPL (IntAct) [PMID 28877994]; HNRNPM (IntAct/BioGRID) [PMID 22939629, 28877994]; HRAS (IntAct) [PMID 30194290]; HSD17B11 (BioGRID) [PMID 34079125]; HSD17B12 (BioGRID) [PMID 34079125]; HSD17B4 (IntAct) [PMID 28877994]; HSD3B7 (BioGRID) [PMID 34079125]; HSDL2 (IntAct) [PMID 28877994]; HSP90AA1 (IntAct) [PMID 28877994]; HSP90AB1 (IntAct) [PMID 28877994]; HSP90B1 (IntAct) [PMID 28877994]; HSPA13 (IntAct/BioGRID) [PMID 21900206]; HSPA1A (IntAct/BioGRID) [PMID 28877994, 32687490, 34079125].
SSR1 interacts with HSPA1B (IntAct/BioGRID) [PMID 28877994, 32687490, 34079125]; HSPA5 (IntAct/BioGRID) [PMID 17380188, 28877994]; HSPA7 (BioGRID) [PMID 32687490, 34079125]; HSPA8 (IntAct) [PMID 28877994]; HSPA9 (IntAct) [PMID 28877994]; HSPBP1 (IntAct) [PMID 28877994]; HSPD1 (IntAct) [PMID 28877994]; HSPH1 (IntAct) [PMID 28877994]; HUWE1 (IntAct/BioGRID) [PMID 25147182, 26496610]; HYCC1 (IntAct) [PMID 28877994]; IARS1 (IntAct) [PMID 28877994]; IDH1 (IntAct) [PMID 28877994]; IGF2BP1 (IntAct) [PMID 28877994]; IGF2BP2 (IntAct) [PMID 28877994]; IGF2BP3 (IntAct) [PMID 28877994]; IGF2R (BioGRID) [PMID 34079125]; IKBKE (IntAct) [PMID 17353931]; ILF2 (IntAct) [PMID 28877994]; ILF3 (BioGRID) [PMID 22939629]; ILK (IntAct/BioGRID) [PMID 23455922]; INF2 (BioGRID) [PMID 34079125]; INPP5A (IntAct) [PMID 28877994]; IQGAP1 (IntAct) [PMID 28877994]; IRAK1 (IntAct/BioGRID) [PMID 32707033]; ITGB1 (BioGRID) [PMID 34079125].
SSR1 interacts with ITM2B (IntAct) [PMID 28877994]; ITPR1 (BioGRID) [PMID 34079125]; ITPR2 (BioGRID) [PMID 34079125]; ITPR3 (BioGRID) [PMID 34079125]; JAG2 (BioGRID) [PMID 34079125]; JPH1 (BioGRID) [PMID 34079125]; JUP (IntAct) [PMID 28877994]; KCNK3 (IntAct) [PMID 36012204]; KCNQ5 (BioGRID) [PMID 34079125]; KCTD3 (IntAct) [PMID 28877994]; KHDRBS1 (IntAct) [PMID 28877994]; KHSRP (IntAct) [PMID 28877994]; KIF5B (IntAct) [PMID 28877994]; KIN (IntAct) [PMID 28877994]; KPNA1 (IntAct) [PMID 28877994]; KPNA3 (IntAct) [PMID 28877994]; KPNB1 (IntAct) [PMID 28877994]; KRAS (IntAct/BioGRID) [PMID 30194290]; KTN1 (BioGRID) [PMID 34079125]; L3MBTL1 (IntAct/BioGRID) [PMID 27705803]; LACTB (IntAct) [PMID 28877994]; LAD1 (IntAct) [PMID 28877994]; LARP1 (IntAct) [PMID 28877994]; LASP1 (IntAct) [PMID 28877994]; LBR (BioGRID) [PMID 34079125].
SSR1 interacts with LDHA (IntAct) [PMID 28877994]; LDHB (IntAct) [PMID 28877994]; LEMD3 (BioGRID) [PMID 34079125]; LGALS8 (IntAct) [PMID 28877994]; LIMA1 (IntAct) [PMID 28877994]; LIMCH1 (IntAct) [PMID 28877994]; LMAN1 (BioGRID) [PMID 26344197, 34079125]; LMBR1L (BioGRID) [PMID 31073040]; LMF2 (BioGRID) [PMID 34079125]; LMNA (IntAct/BioGRID) [PMID 28877994, 34079125]; LMNB1 (IntAct/BioGRID) [PMID 28877994, 34079125]; LMNB2 (BioGRID) [PMID 34079125]; LMO7 (IntAct) [PMID 28877994]; LNPEP (BioGRID) [PMID 34079125]; LNPK (BioGRID) [PMID 34079125]; LPCAT1 (BioGRID) [PMID 34079125]; LRPAP1 (IntAct) [PMID 28877994]; LRPPRC (IntAct) [PMID 28877994]; LRRC59 (IntAct/BioGRID) [PMID 28877994, 34079125]; LRRK2 (IntAct) [PMID 31046837]; LSG1 (BioGRID) [PMID 34079125]; LSM11 (IntAct) [PMID 28877994]; LSM14A (IntAct) [PMID 28877994]; LTN1 (BioGRID) [PMID 25877867]; LUZP1 (IntAct) [PMID 28877994].